Salmonella enterica subsp. enterica serovar Choleraesuis str. SC-B67: curated Gene Ontology annotations
Source: UniProt-GOA
Evidence codes: ISS sequence or structural similarity

alpha,alpha-trehalose-phosphate synthase (UDP-forming) activity (molecular function, GO:0003825)
- otsA (Trehalose-6-phosphate synthase): enables, ISS

diguanylate cyclase activity (molecular function, GO:0052621)
- dgcQ (Probable diguanylate cyclase DgcQ): enables, ISS

glycerol kinase activity (molecular function, GO:0004370)
- glpK (Glycerol kinase): enables, ISS

magnesium ion binding (molecular function, GO:0000287)
- cof (HMP-PP phosphatase): enables, ISS

phosphatase activity (molecular function, GO:0016791)
- cof: enables, ISS

protein homodimerization activity (molecular function, GO:0042803)
- hemF (Oxygen-dependent coproporphyrinogen-III oxidase): enables, ISS

ribonucleoside triphosphate phosphatase activity (molecular function, GO:0017111)
- yjjX (Inosine/xanthosine triphosphatase): enables, ISS

tRNA (cytidine(32)-2'-O-ribose)-methyltransferase activity (molecular function, GO:0106339)
- trmJ (tRNA (cytidine/uridine-2'-O-)-methyltransferase TrmJ): enables, ISS

tRNA (cytidine(32)/uridine(32)-2'-O-ribose)-methyltransferase activity (molecular function, GO:0160206)
- trmJ: enables, ISS

transaldolase activity (molecular function, GO:0004801)
- tal1 (Transaldolase 1): enables, ISS
- tal2 (Transaldolase 2): enables, ISS

ubiquitin-protein transferase activity (molecular function, GO:0004842)
- sopA (E3 ubiquitin-protein ligase SopA): enables, ISS

glycerol metabolic process (biological process, GO:0006071)
- glpK: involved in, ISS

protein ubiquitination (biological process, GO:0016567)
- sopA: involved in, ISS

cell outer membrane (cellular component, GO:0009279)
- invH (SPI-1 type 3 secretion system pilotin): located in, ISS

cytoplasm (cellular component, GO:0005737)
- sdhE (FAD assembly factor SdhE): located in, ISS
- trmJ: located in, ISS

extracellular region (cellular component, GO:0005576)
- sopA: located in, ISS

periplasmic space (cellular component, GO:0042597)
- zraP (Signaling pathway modulator ZraP): located in, ISS
- ugpB (sn-glycerol-3-phosphate-binding periplasmic protein UgpB): located in, ISS
- gsiB (Glutathione-binding protein GsiB): located in, ISS

plasma membrane (cellular component, GO:0005886)
- ulaA (Ascorbate-specific PTS system EIIC component): located in, ISS
- gsiC (Glutathione transport system permease protein GsiC): located in, ISS
- gsiD (Glutathione transport system permease protein GsiD): located in, ISS
- feoB (Fe(2+) transporter FeoB): located in, ISS
- gdx (Guanidinium exporter): located in, ISS
- leuE (Leucine efflux protein): located in, ISS
- corA (Magnesium transport protein CorA): located in, ISS
- ugpE (sn-glycerol-3-phosphate transport system permease protein UgpE): located in, ISS
- gsiA (Glutathione import ATP-binding protein GsiA): located in, ISS
- ugpA (sn-glycerol-3-phosphate transport system permease protein UgpA): located in, ISS
- lsrA (Autoinducer 2 import ATP-binding protein LsrA): located in, ISS
- eamB (Cysteine/O-acetylserine efflux protein): located in, ISS
